# HP_NON_CONVULSIVE_STATUS_EPILEPTICUS_WITHOUT_COMA

Organism: Homo sapiens
Source: MSigDB 2026.2.Hs, Human Phenotype Ontology

Non-convulsive status epilepticus without coma. A type of status epilepticus without prominent motor symptoms in the absence of coma. [https://orcid.org/0000-0002-1735-8178, PMID:26336950]

Members (21):
ADGRV1, CDKN1B, CDKN2B, CPA6, DNM1, FGF13, GABRD, GABRG2, GRIN2A, HCN1, KLHL20, MEN1, ODC1, POLG, PRRT2, SCN1A, SCN1B, SCN2A, SCN9A, SLC32A1, STX1B

Exact source: HP:0032671
